Disease: coarctation of the aorta
Species: Homo sapiens
Database: Alliance of Genome Resources disease annotations
Description: A congenital heart disease that is characterized by the luminal narrowing of the thoracic aortic arch, typically located just beyond the left subclavian artery. This narrowing creates an obstruction that can lead to significant cardiovascular complications, including systemic hypertension, left ventricular hypertrophy, and eventually heart failure.
Identifier: DOID:0051054
Synonyms: Aorta Coarctation; Aorta Dominant Coarctation; Aortic Coarctation; Aortic Coarctations; Coarctation of Aorta; Coarctation of Aorta Dominant
Parent terms: is a congenital heart disease
Evidence codes: IAGP association of genotype and phenotype; IEA electronic annotation

Associated genes (3):
- ACE (angiotensin I converting enzyme): marker via orthology, IEA based on Ace (Rno)
- AGT (angiotensinogen): implicated, IAGP PMID:21450583
- MTHFR (methylenetetrahydrofolate reductase): implicated, IAGP PMID:19764075
